Factor: dpl-1 (Transcription factor dpl-1) (part 3 of 3)
Species: Caenorhabditis elegans
Database: GTRD 18.06
Method: at least one ChIP-seq meta-cluster of the factor in the promoter, -1000 to +100 bp from the transcription start site

Bound genes, continued:
riok-1, riok-2, rmd-1, rmd-2, rme-1, rme-2, rme-4, rme-8, rmh-1, rmh-2, rml-1, rml-3, rncs-1, rnf-1, rnf-121, rnh-1.0, rnh-2, rnp-2, rnp-5, rnp-6, rnp-8, rnr-1, rnr-2, rocf-1, rod-1,
rom-4, rom-5, romo-1, rop-1, rotr-1, row-1, rpa-1, rpa-2, rpac-19, rpap-2, rpb-10, rpb-11, rpb-12, rpb-2, rpb-3, rpb-4, rpb-5, rpb-6, rpb-7, rpb-8, rpc-1, rpia-1, rpl-10a, rpl-10L, rpl-11.2,
rpl-12, rpl-13, rpl-14, rpl-15, rpl-17, rpl-18, rpl-18A, rpl-19, rpl-21, rpl-22, rpl-23, rpl-23A.2, rpl-24, rpl-26, rpl-27A, rpl-28, rpl-29, rpl-3, rpl-30, rpl-31, rpl-32, rpl-34, rpl-35, rpl-35A, rpl-36,
rpl-36A, rpl-37.1, rpl-37A, rpl-38, rpl-39, rpl-4, rpl-41.1, rpl-41.2, rpl-5, rpl-6, rpl-7, rpl-7A, rpl-8, rpl-9, rplp-0, rplp-1, rplp-2.1, rplp-2.2, rpn-1, rpn-11, rpn-12, rpn-13, rpn-2, rpn-3, rpn-5,
rpn-6.1, rpn-6.2, rpn-7, rpn-8, rpn-9, rpoa-1, rpoa-12, rpoa-2, rpr-1, rps-10, rps-11, rps-12, rps-13, rps-14, rps-15, rps-15A, rps-17, rps-18, rps-19, rps-2, rps-20, rps-21, rps-23, rps-24, rps-25,
rps-26, rps-27, rps-27A, rps-28, rps-29, rps-3, rps-3A, rps-4, rps-5, rps-6, rps-7, rps-8, rps-9, rpsa-1, rpt-1, rpt-2, rpt-3, rpt-4, rpt-5, rpt-6, rrf-2, rrf-3, rrn-3.1, rrn-4.7, rrn-4.8,
rrp-1, rrsr-1, rsa-1, rsa-2, rsd-3, rskd-1, rsl-24D1, rsp-1, rsp-2, rsp-3, rsp-5, rsp-6, rsp-7, rsp-8, rsr-1, rsr-2, rsu-1, rsy-1, rtcb-1, rte-1, rte-2, rte-3, rte-4, rte-5, rtfo-1,
rtw-5, rtw-6, rund-1, ruvb-1, ruvb-2, sac-2, sacm-1L, saeg-1, saeg-2, sahd-1, sam-4, sams-3, san-1, sap-140, saps-1, sar-1, sars-1, sars-2, sart-3, sas-4, sas-5, sas-6, sas-7, sax-1, sax-2,
sca-1, scav-3, scc-1, scc-2, scc-3, scm-1, sco-1, scpl-4, scpr-1, scyl-1, sdc-1, sdc-2, sdc-3, sde-2, sdha-1, sdha-2, sdhb-1, sdhd-1, sds-22, sdz-1, sdz-35, sec-12, sec-15, sec-16A.1, sec-16A.2,
sec-22, sec-23, sec-24.1, sec-24.2, sec-3, sec-31, sec-5, sec-61.A, sec-61.B, sec-61.G, sec-62, seip-1, sek-3, sel-1, sel-10, sel-5, sel-9, selt-1.1, sep-1, serp-1.1, serp-1.2, serr-1, set-1, set-10, set-16,
set-17, set-2, set-21, set-25, set-26, set-3, set-4, set-9, sftb-1, sftb-2, sftb-6, sftd-3, sfxn-1.2, sfxn-5, sgo-1, sgt-1, shc-1, sike-1, simr-1, sin-3, sip-1, sir-2.1, sir-2.2, ska-1, ska-3,
skih-2, skn-1, skpt-1, skr-16, skr-17, skr-19, slc-25A32, slc-25A42, slc-25A46, slc-30A5, slc-30A9, slc-36.1, slc-36.3, slc-36.4, slc-46A, sld-2, slmp-1, slr-2, slrp-1, sls-1.9, sls-2.1, sls-2.13, sls-2.14, sls-2.15, sls-2.16,
sls-2.17, sls-2.18, sls-2.2, sls-2.4, sls-2.5, sls-2.6, sls-2.7, sls-2.8, sls-2.9, sluh-7, sly-1, sma-10, sma-2, sma-9, smap-1, smc-3, smc-4, smc-5, smc-6, smcl-1, smcr-8, smg-1, smg-2, smg-5, smg-8,
smg-9, smgl-1, smgl-2, smn-1, smo-1, smr-1, smrd-1, sms-2, sms-3, smu-1, smu-2, smy-2, smy-3, sna-1, sna-2, sna-3, snap-1, snb-1, snf-10, snf-6, snfc-5, snpc-1.1, snpc-1.2, snpc-3.1, snpc-3.2,
snpc-3.4, snpc-4, snpn-1, snr-1, snr-2, snr-3, snr-4, snr-5, snr-6, snr-7, snrp-27, snrp-3, snrp-40.1, snt-2, snu-13, snu-23, snu-66, snx-1, snx-13, snx-3, sod-1, sod-2, sod-4, sop-2, sop-3,
sor-3, sorf-1, spas-1, spat-1, spat-2, spat-3, spc-1, spcs-1, spcs-2, spd-1, spd-2, spd-5, spdl-1, spds-1, spe-36, spe-39, spe-41, spe-46, spe-48, spe-6, spg-7, spgt-1, sphk-1, spig-1, spig-12,
spig-16, spig-18, spin-4, spk-1, spn-4, spo-11, spop-1, spot-1, spp-26, spr-1, spr-2, spsb-1, spt-16, spt-5, sptf-3, sptl-3, sqd-1, sql-1, sqv-1, sqv-3, sqv-4, sqv-6, sqv-8, src-1, srd-38,
srd-4, srd-44, srd-6, srdf-3, sre-18, sre-23, sre-40, srg-36, srg-53, srh-16, srh-170, srh-2, srh-212, srh-269, srh-76, srh-8, srh-89, sri-5, srlf-7, srp-7, srpa-68, srpa-72, srpr-1.1, srpr-1.2, srpr-2.2,
srpr-3, srr-10, srrt-1, srsx-10, sru-48, srx-11, srz-57, srz-81, srz-97, ssb-1, ssl-1, ssup-72, sta-1, stau-1, stc-1, sti-1, stip-1, stl-1, stn-2, str-12, str-225, str-253, strl-1, strm-1, stt-3,
suca-1, sucg-1, such-1, sucl-1, sucl-2, suco-1, suds-3, suf-1, sulp-8, sumv-1, sun-1, sup-1, sup-17, sup-21, sup-24, sup-35, sup-36, sup-39, sup-46, sup-5, sup-6, sup-7, sup-9, supr-1, sur-2,
sur-7, sut-1, sut-2, sut-6, svh-2, swd-2.2, swp-1, sws-1, swsn-1, swsn-2.2, swsn-3, swsn-4, swsn-6, swsn-7, swsn-9, swt-4, syd-2, syf-1, syf-2, syf-3, sym-3, sym-4, symk-1, syp-1, syp-2,
syp-3, syp-4, syp-5, syp-6, sys-1, syx-16, syx-5, szy-20, szy-4, T01B4.4, T01B4.7, T01B4.8, T01B4.t1, T01B4.t4, T01B7.5, T01C1.9, T01C1.t1, T01C3.2, T01C3.3, T01H3.3, T01H3.5, T01H3.7, T01H3.8, T02B11.8, T02C12.6,
T02C12.8, T02E1.2, T02E1.9, T02G6.12, T02G6.t1, T02H6.11, T03A1.5, T03D3.5, T03E6.13, T03E6.t1, T03F1.12, T03F6.3, T03F7.14, T03F7.8, T03G6.t1, T04A8.17, T04A8.8, T04C10.7, T04C10.8, T04C12.18, T04C12.22, T04C12.24, T04C9.11, T04C9.12, T04D3.10,
T04D3.5, T04D3.t1, T04D3.t2, T04D3.t3, T04D3.t4, T04F8.15, T04F8.2, T04F8.t1, T05A12.3, T05A12.4, T05A6.10, T05A6.9, T05A8.9, T05F1.2, T05H10.1, T06A10.107, T06C12.16, T06D8.11, T06D8.12, T06D8.17, T06D8.9, T06E6.1, T06E8.2, T06E8.3, T06E8.4,
T06E8.6, T06G6.13, T06G6.15, T06H11.17, T06H11.18, T06H11.t2, T07A9.12, T07A9.15, T07C4.3, T07D10.t1, T07D3.12, T07D3.2, T07D3.9, T07D4.5, T07E3.3, T07E3.4, T07F10.3, T07F8.4, T07H6.t1, T07H6.t2, T08A9.15, T08A9.t1, T08B2.13, T08B2.4, T08B2.t1,
T08B6.64, T08D2.2, T08G11.9, T08G2.5, T08G2.6, T08G5.11, T09A5.15, T09A5.4, T09B4.2, T09B4.8, T09B4.t1, T09B4.t2, T09B9.4, T09F3.4, T10B10.13, T10B10.t1, T10B10.t2, T10B11.6, T10B5.13, T10B5.3, T10B5.4, T10B9.11, T10B9.12, T10C6.6, T10C6.7,
T10D4.6, T10E9.14, T10E9.2, T10E9.8, T11F1.10, T11F9.13, T11G6.2, T11G6.4, T11G6.5, T12B5.16, T12C9.7, T12D8.11, T12E12.44, T12G3.11, T12G3.6, T13C5.6, T13F2.2, T13F2.6, T13H2.6, T13H2.8, T13H2.9, T14B4.3, T14B4.t1, T14F9.13, T14F9.2,
T14F9.t1, T14G11.1, T14G8.3, T15B12.t1, T15B7.15, T16D1.t1, T16G1.18, T16G1.9, T18D3.1, T18D3.9, T18D3.t1, T19A5.13, T19A5.8, T19A6.1, T19B4.5, T19B4.8, T19B4.9, T19C3.11, T19E7.22, T19E7.25, T19E7.26, T19E7.29, T19H12.2, T20B12.12, T20B12.3,
T20D4.13, T20F7.1, T20G5.16, T21B10.3, T21B10.4, T21B4.18, T21B4.t1, T21C9.16, T21E3.2, T22A3.11, T22A3.t1, T22C1.1, T22C1.11, T22C1.12, T22C1.17, T22C1.5, T22C8.3, T22D1.19, T22D1.5, T22D1.8, T22E6.1, T22F3.2, T22F3.t2, T22F7.t1, T22G5.3,
T23B5.4, T23F1.8, T23F1.9, T23F1.t1, T23F1.t2, T23F11.10, T23F2.10, T23F2.11, T23F6.3, T23G11.11, T23G11.12, T23G5.3, T23H2.3, T23H4.t1, T24A11.7, T24A11.8, T24B8.10, T24B8.12, T24B8.21, T24B8.22, T24B8.3, T24B8.7, T24C4.5, T24D1.2, T24D1.3,
T24D1.6, T24G10.2, T24H10.1, T24H10.11, T24H10.4, T24H7.6, T25B6.10, T25B6.t2, T25B9.8, T25C12.7, T25C12.8, T25D1.3, T25E4.3, T25E4.t1, T25G3.1, T25G3.3, T26A8.4, T26A8.6, T26C11.10, T26C11.4, T26C11.9, T26C11.t1, T26E3.4, T26G10.1, T27A1.1,
T27A3.12, T27A3.9, T27A8.8, T27C4.7, T27D1.4, T27E7.10, T27E9.2, T27F2.6, T27F6.6, T27F7.8, T28B11.1, T28B11.12, T28B11.13, T28B11.14, T28B11.17, T28B11.18, T28B11.22, T28B4.14, T28B4.t1, T28B8.1, T28C12.t1, T28C6.7, T28C6.8, T28D6.10, T28D6.11,
T28D6.13, T28D6.15, T28D6.5, T28D6.6, T28D6.t1, T28D6.t2, T28D9.1, T28D9.11, T28D9.13, T28F2.1, T28F2.2, T28F2.t1, T28F3.5, T28F4.1, T28F4.4, taap-1, tac-1, tads-1, taf-10, taf-11.1, taf-11.3, taf-12, taf-3, taf-4, taf-6.1,
taf-6.2, taf-7.2, taf-8, tag-123, tag-124, tag-131, tag-266, tag-267, tag-280, tag-281, tag-294, tag-296, tag-30, tag-322, tag-325, tag-335, tag-340, tag-342, tag-353, tag-51, tag-52, tag-65, tag-72, tag-77, tam-1,
tank-1, tap-1, tars-1, tasp-1, tat-3, tat-4, tba-2, tbb-1, tbc-1, tbc-11, tbc-14, tbc-20, tbc-3, tbc-9, tbca-1, tbcb-1, tbcd-1, tbck-1, tbg-1, tcab-1, tcer-1, tctn-1, tdc-1, tdp-1, tdpt-1,
teg-1, teg-4, tent-5, tex-2, tfg-1, tftc-1, tgn-38, tgs-1, thoc-1, thoc-2, thoc-3, thoc-5, thoc-7, thum-1, tiar-1, tiar-2, tif-1A, tim-1, timm-17B.1, timm-23, tin-13, tin-44, tin-9.1, tin-9.2, tipn-1,
tir-1, tkt-1, tlf-1, tlp-1, tmbi-4, tmed-1, tmed-10, tmed-12, tmed-3, tmed-4, tmem-107, tmem-131, tns-1, toc-1, toca-1, toe-1, toe-2, tofu-1, tofu-2, tofu-5, tofu-6, tofu-7, tol-1, tom-1, tomm-20,
tomm-40, tomm-7, tomm-70, top-2, tos-1, tost-1, tpa-1, tpan-1, tpp-2, tppp-1, tra-1, tra-4, tram-1, trap-1, trap-2, trap-3, trap-4, trcs-1, tre-1, tric-1B.2, trm-1, trm-2A, trm-61A, trmt-10A, trpl-2,
trpp-10, trpp-4, trpp-6, trpp-9, trr-1, trxr-1, try-1, try-3, try-5, tsen-34, tsfm-1, tsn-1, tsp-19, tsp-21, tspo-1, tsr-2, ttb-1, ttc-37, ttc-4, ttc-5, ttc-7, ttll-4, tts-1, ttx-7, tub-2,
tufm-1, tufm-2, tut-2, twf-2, twk-10, twk-13, twk-2, twk-5, txbp-3, txdc-15, txdc-9, tyms-1, tyr-3, uaf-2, uba-1, uba-2, uba-5, ubc-12, ubc-18, ubc-19, ubc-20, ubc-21, ubc-22, ubc-25, ubc-3,
ubc-6, ubc-7, ubc-9, ubh-4, ubl-5, ubq-1, ubq-2, ubql-1, ubr-4, ubr-5, ubxn-1, ubxn-2, ubxn-3, ubxn-4, ubxn-6, ucr-1, ucr-2.1, ucr-2.2, ucr-2.3, uev-1, ufbp-1, ufc-1, ufd-1, ufd-2, ufd-3,
ufm-1, uggt-1, ugt-12, ugt-18, ugt-20, ugt-64, ugtp-1, ulp-2, ulp-5, umps-1, unc-101, unc-103, unc-108, unc-11, unc-112, unc-115, unc-116, unc-119, unc-132, unc-14, unc-16, unc-23, unc-24, unc-26, unc-32,
unc-33, unc-36, unc-37, unc-40, unc-45, unc-50, unc-59, unc-60, unc-61, unc-69, unc-76, unc-80, unc-85, unc-93, unc-94, uncp-18, ung-1, upp-1, uri-1, urm-1, use-1, usip-1, uso-1, usp-14, usp-3,
usp-33, usp-39, usp-4, usp-46, usp-48, usp-5, usp-50, usp28, utp-20, uvs-1, vab-1, vab-10, vab-19, vamp-7, vang-1, vars-1, vbh-1, VC5.2, vdac-1, VF15C11L.1, VF23B12L.1, vha-1, vha-10, vha-12, vha-13,
vha-14, vha-15, vha-16, vha-17, vha-18, vha-19, vha-4, vha-8, vha-9, vig-1, viln-1, vkmt-1, vnut-1, vpr-1, vps-13D, vps-15, vps-18, vps-2, vps-20, vps-24, vps-25, vps-26, vps-28, vps-32.1, vps-33.1,
vps-33.2, vps-35, vps-36, vps-37, vps-39, vps-4, vps-45, vps-50, vps-51, vps-52, vps-60, vps-72, vrk-1, vrp-1, vsra-1, vtip-1, VW02B12L.2, VW02B12L.t1, VW02B12L.t2, VY10G11R.1, W01A11.7, W01A8.2, W01C8.13, W01C8.5, W01C9.6,
W01D2.3, W01D2.7, W01D2.8, W01D2.9, W01G7.4, W02B3.3, W02B3.8, W02C12.4, W02D3.4, W02D7.6, W02D9.2, W02F12.1, W02G9.7, W02G9.9, W02G9.t1, W02G9.t2, W02H3.t1, W02H5.11, W02H5.17, W02H5.2, W03A5.2, W03B1.5, W03B1.9, W03C9.11, W03C9.2,
W03C9.5, W03C9.9, W03C9.t1, W03F8.4, W03F9.1, W03F9.2, W03F9.9, W03G1.5, W03G11.t1, W03H9.2, W04A8.1, W04A8.2, W04A8.6, W04B5.3, W04B5.5, W04C9.2, W04C9.4, W04C9.6, W04C9.8, W04D2.14, W04D2.4, W04D2.7, W04H10.1, W04H10.6, W05B2.8,
W05B5.1, W05F2.3, W05F2.6, W05H12.4, W05H7.1, W06A7.8, W06B11.7, W06B11.8, W06B4.1, W06D4.3, W06H8.12, W06H8.15, W06H8.17, W06H8.5, W06H8.6, W07E6.5, W07G1.23, W08A12.2, W08E12.7, W08E3.4, W08F4.1, W08F4.10, W08F4.11, W08F4.21, W08F4.3,
W08G11.6, W09B6.4, W09C3.4, W09C5.1, W09D6.1, W09D6.10, W09D6.9, W09D6.t1, W09D6.t2, W09G10.t1, W09G10.t2, W09G10.t3, W09G3.7, W09G3.8, W09H1.7, W10C8.14, W10C8.8, W10G11.23, W10G11.t1, W10G11.t2, wac-1.1, wago-1, wago-2, wago-4, wah-1,
wapl-1, WBGene00014038, WBGene00014465, WBGene00016041, WBGene00017915, WBGene00021577, WBGene00021803, WBGene00022116, WBGene00195249, wbp-11, wbp-4, wdfy-2, wdfy-3, wdr-20, wdr-23, wdr-46, wdr-48, wdr-5.1, wdr-5.2, wdr-5.3, wdr-60, wee-1.3, wht-3, wht-7, wip-1,
wrb-1, wrm-1, wrt-3, wrt-5, wshc-2, wshc-4, wve-1, wwp-1, xbp-1, xbx-6, xnd-1, xnp-1, xpa-1, xpb-1, xpo-1, xpo-2, xpo-3, xpo-7, xrep-4, xrn-2, Y104H12A.t1, Y104H12D.2, Y105C5A.1268, Y105C5A.1272, Y105C5B.1415,
Y105C5B.19, Y105C5B.20, Y105C5B.5, Y105C5B.t1, Y105C5B.t2, Y105C5B.t3, Y105C5B.t4, Y105E8A.2, Y105E8A.20, Y105E8B.15, Y105E8B.7, Y106G6D.5, Y106G6E.7, Y106G6G.2, Y106G6H.16, Y108G3AL.10, Y108G3AL.8, Y110A2AL.17, Y110A2AR.1, Y110A7A.15, Y110A7A.23, Y110A7A.9, Y111B2A.1, Y111B2A.12, Y111B2A.2,
Y111B2A.25, Y111B2A.33, Y111B2A.34, Y116A8A.6, Y116A8C.29, Y116A8C.30, Y116A8C.50, Y116A8C.9, Y116F11B.13, Y119C1A.1, Y119C1B.10, Y119D3B.12, Y119D3B.24, Y119D3B.t1, Y11D7A.10, Y14H12B.1, Y14H12B.2, Y15E3A.8, Y17D7C.3, Y17G7B.12, Y17G7B.18, Y17G7B.24, Y17G7B.25, Y17G9B.5, Y18D10A.29,
Y18D10A.3, Y18D10A.4, Y18H1A.16, Y18H1A.9, Y22D7AL.10, Y22D7AL.17, Y22D7AL.4, Y22D7AL.6, Y22D7AL.t3, Y22D7AL.t4, Y22D7AR.2, Y22D7AR.t1, Y23H5A.9, Y23H5B.10, Y23H5B.7, Y24D9A.10, Y24D9A.11, Y24D9A.14, Y24D9A.6, Y24D9A.7, Y24D9A.9, Y24F12A.1, Y25C1A.8, Y25C1A.t1, Y25C1A.t2,
Y32B12B.2, Y32G9A.13, Y32G9A.2, Y32H12A.8, Y34B4A.15, Y34B4A.2, Y34B4A.7, Y34D9A.3, Y34D9A.8, Y34F4.3, Y37A1B.330, Y37A1B.331, Y37A1B.332, Y37A1B.333, Y37A1B.334, Y37A1B.336, Y37A1B.337, Y37A1B.t1, Y37B11A.3, Y37B11A.5, Y37D8A.2, Y37D8A.25, Y37E11AL.3, Y37E11AM.2, Y37E11B.1,
Y37E11B.11, Y37E11B.16, Y37E11B.5, Y37E11B.6, Y37E11C.3, Y37E3.20, Y37E3.21, Y37E3.22, Y37E3.26, Y37E3.27, Y37E3.28, Y37E3.29, Y37F4.11, Y37F4.7, Y37H2A.16, Y38A10A.10, Y38A10A.7, Y38A10A.8, Y38C1AA.1, Y38C1BA.1, Y38E10A.22, Y38E10A.24, Y38E10A.30, Y38E10A.31, Y38E10A.33,
Y38E10A.t1, Y38F2AL.12, Y38F2AL.8, Y38F2AR.14, Y38F2AR.16, Y38F2AR.17, Y38F2AR.18, Y38F2AR.3, Y38H6C.16, Y38H6C.9, Y39A1A.16, Y39A1A.21, Y39A1A.22, Y39A1A.28, Y39A1A.29, Y39A1A.t1, Y39A3CL.3, Y39A3CL.4, Y39A3CL.7, Y39B6A.10, Y39B6A.13, Y39B6A.3, Y39B6A.34, Y39B6A.37, Y39B6A.42,
Y39B6A.43, Y39B6A.5, Y39B6A.70, Y39B6A.74, Y39B6A.81, Y39B6A.t10, Y39B6A.t9, Y39E4B.10, Y39E4B.5, Y39E4B.6, Y39G10AL.1, Y39G10AR.11, Y39G10AR.24, Y39G10AR.9, Y39G8B.1, Y39G8B.12, Y39G8B.2, Y40A1A.2, Y40B10A.9, Y40B1B.7, Y40C5A.16, Y40C5A.17, Y40H7A.15, Y40H7A.308, Y40H7A.309,
Y40H7A.310, Y40H7A.t2, Y41C4A.11, Y41C4A.17, Y41C4A.23, Y41C4A.24, Y41C4A.30, Y41C4A.9, Y41D4A.4, Y41D4A.6, Y41D4B.4, Y41E3.1, Y41E3.20, Y41E3.459, Y41E3.7, Y41E3.8, Y42H9AR.1, Y42H9AR.4, Y43B11AR.7, Y43D4A.t2, Y43F4A.5, Y43F4A.6, Y43F4A.t2, Y43F4B.10, Y43F8B.2,
Y43F8B.6, Y43F8C.22, Y43F8C.3, Y43F8C.7, Y43F8C.9, Y43F8C.t6, Y44A6C.1, Y44A6C.4, Y45F10D.7, Y45G12B.2, Y45G5AM.4, Y45G5AM.7, Y46E12A.11, Y46E12BL.2, Y46E12BL.9, Y46E12BM.1, Y46G5A.18, Y46G5A.40, Y47D3A.1, Y47D3A.14, Y47D3B.14, Y47G6A.14, Y47G6A.25, Y47G6A.3, Y47G6A.34,
Y47G7B.2, Y47H9C.14, Y47H9C.18, Y47H9C.8, Y48A6B.3, Y48A6C.1, Y48A6C.10, Y48A6C.4, Y48A6C.6, Y48A6C.8, Y48B6A.18, Y48B6A.21, Y48B6A.23, Y48C3A.20, Y48C3A.25, Y48G10A.1, Y48G10A.2, Y48G1A.1, Y48G1A.2, Y48G1A.7, Y48G1BM.8, Y48G1C.12, Y48G1C.8, Y48G8AL.13, Y48G8AL.17,
Y48G8AL.18, Y48G8AL.19, Y48G9A.11, Y48G9A.6, Y48G9A.7, Y49E10.16, Y49E10.21, Y49E10.32, Y49E10.34, Y49E10.36, Y49E10.t1, Y49F6B.2, Y49F6B.8, Y49F6B.9, Y49G5B.2, Y49G5B.5, Y4C6B.1, Y4C6B.3, Y4C6B.7, Y4C6B.98, Y4C6B.t1, Y50C1A.2, Y50D4A.1, Y50D4A.4, Y50D4A.5,
Y50D4C.10, Y50D4C.2, Y50D4C.5, Y50D4C.8, Y50D4C.9, Y50D7A.8, Y50E8A.12, Y51H4A.19, Y51H4A.939, Y51H4A.t4, Y51H7BM.2, Y51H7BR.9, Y51H7BR.t1, Y51H7C.3, Y51H7C.7, Y52B11A.10, Y52B11A.19, Y52B11A.3, Y53C10A.16, Y53C10A.17, Y53C10A.18, Y53C10A.t1, Y53C10A.t3, Y53C12A.11, Y53C12A.12,
Y53C12A.3, Y53C12A.t1, Y53C12B.1, Y53C12B.8, Y53F4B.11, Y53F4B.19, Y53F4B.44, Y53F4B.45, Y53F4B.47, Y53F4B.48, Y53F4B.54, Y53F4B.9, Y53G8AM.8, Y53G8AR.6, Y53G8AR.8, Y53H1A.2, Y54E10A.10, Y54E10A.11, Y54E10BR.2, Y54E2A.4, Y54E5A.5, Y54E5B.2, Y54F10AL.1, Y54F10AR.1, Y54F10BM.13,
Y54F10BM.9, Y54G11A.14, Y54G11A.17, Y54G11A.18, Y54G11A.2, Y54G11A.4, Y54G11A.7, Y54G2A.11, Y54G2A.12, Y54G2A.21, Y54G2A.26, Y54G2A.28, Y54G2A.40, Y54G2A.44, Y54G2A.45, Y54G2A.58, Y54G2A.65, Y54G2A.68, Y54G2A.69, Y54G2A.70, Y54G2A.t2, Y54G2A.t3, Y54G2A.t5, Y54G9A.12, Y54G9A.15,
Y54G9A.16, Y54G9A.17, Y54G9A.5, Y54G9A.7, Y54H5A.5, Y55B1AR.2, Y55D9A.2, Y55F3AM.13, Y55F3AM.9, Y55F3AR.2, Y55F3BL.6, Y55F3BR.1, Y55F3BR.15, Y55F3BR.16, Y55F3BR.17, Y55F3BR.19, Y55F3BR.6, Y55F3BR.9, Y55F3BR.t1, Y56A3A.28, Y56A3A.31, Y56A3A.33, Y57A10A.13, Y57A10A.14, Y57A10A.29,
Y57A10A.3, Y57A10A.38, Y57E12AL.1, Y57E12AL.6, Y57G11A.4, Y57G11B.4, Y57G11B.t1, Y57G11C.1135, Y57G11C.1141, Y57G11C.1145, Y57G11C.22, Y57G11C.3, Y57G11C.33, Y57G11C.36, Y57G11C.38, Y57G11C.5, Y57G7A.1, Y58A7A.3, Y58A7A.5, Y59A8B.12, Y59A8B.24, Y59A8B.37, Y59A8B.8, Y59C2A.2, Y59C2A.3,
Y59E1B.5, Y59E1B.t2, Y59E9AL.36, Y59H11AR.6, Y5F2A.3, Y60A3A.8, Y61A9LA.10, Y61A9LA.3, Y62E10A.20, Y62F5A.12, Y62F5A.14, Y62F5A.15, Y62F5A.16, Y65A5A.25, Y65A5A.t1, Y65A5A.t2, Y65A5A.t3, Y65B4A.2, Y65B4A.8, Y65B4BL.4, Y65B4BL.7, Y65B4BR.10, Y66D12A.10, Y66D12A.16, Y66D12A.21,
Y66D12A.28, Y66D12A.29, Y66D12A.6, Y66D12A.7, Y66D12A.t1, Y67A10A.13, Y67A10A.14, Y67D2.2, Y67D2.5, Y67D8C.23, Y67H2A.10, Y67H2A.2, Y67H2A.7, Y69A2AR.1, Y69A2AR.16, Y69A2AR.18, Y69A2AR.28, Y69A2AR.32, Y69A2AR.36, Y69A2AR.37, Y69A2AR.39, Y69A2AR.41, Y69A2AR.44, Y69A2AR.t2, Y69A2AR.t3,
Y69H2.7, Y6B3B.14, Y6B3B.15, Y6D1A.1, Y71A12B.18, Y71A12B.30, Y71A12B.31, Y71D11A.7, Y71F9AL.1, Y71F9AL.19, Y71F9AL.21, Y71F9AL.9, Y71F9AM.7, Y71F9B.1, Y71F9B.6, Y71G12A.4, Y71G12B.10, Y71G12B.13, Y71G12B.30, Y71G12B.35, Y71G12B.37, Y71G12B.44, Y71H2AM.11, Y71H2AM.20, Y71H2AM.3,
Y71H2AM.6, Y71H2B.8, Y73B3A.1, Y73B3A.18, Y73B3A.20, Y73B3A.23, Y73B3A.30, Y73B3A.4, Y73B6BL.14, Y73B6BL.283, Y73B6BL.288, Y73B6BL.29, Y73B6BL.45, Y73B6BL.t1, Y73C8B.2, Y73E7A.1, Y73E7A.5, Y73E7A.6, Y73F8A.1159, Y73F8A.1160, Y73F8A.1162, Y73F8A.1165, Y73F8A.1173, Y73F8A.12, Y73F8A.13,
Y73F8A.26, Y73F8A.5, Y74C9A.6, Y75B12B.1, Y75B12B.11, Y75B12B.12, Y75B12B.16, Y75B8A.18, Y75B8A.19, Y75B8A.23, Y75B8A.31, Y75B8A.39, Y75B8A.49, Y75B8A.59, Y75B8A.7, Y75D11A.3, Y76A2B.10, Y76A2B.8, Y76B12C.3, Y76B12C.4, Y76B12C.6, Y77E11A.12, Y77E11A.7, Y7A9D.62, Y7A9D.63,
Y7A9D.64, Y7A9D.65, Y7A9D.66, Y7A9D.t1, Y7A9D.t2, Y7A9D.t3, Y81G3A.1, Y82E9BR.19, Y82E9BR.27, Y82E9BR.3, Y82E9BR.30, Y82E9BR.t1, Y87G2A.1, Y87G2A.16, Y87G2A.18, Y87G2A.25, Y92H12A.5, Y92H12A.8, Y92H12A.t1, Y92H12BM.1, Y92H12BR.2, Y92H12BR.3, Y94H6A.3, Y94H6A.5, Y94H6A.t1,
Y95B8A.6, Y97E10AL.4, Y97E10AR.1, Y97E10AR.6, Y97E10C.t1, yars-2, yif-1, yju-2, ymel-1, ythc-2, zak-1, ZC13.1, ZC204.13, ZC204.14, ZC21.10, ZC239.6, ZC262.2, ZC308.4, ZC328.5, ZC404.1, ZC404.17, ZC412.12, ZC412.5, ZC412.t1, ZC434.4,
ZC434.8, ZC443.3, ZC443.8, ZC449.10, ZC449.t1, ZC455.t1, ZC477.3, ZC506.1, ZC581.14, ZC8.6, zen-4, zfp-1, zfp-2, zfp-3, zfr-1, zhit-1, zhit-3, zhp-1, zhp-2, zig-11, zip-1, zip-2, zip-3, zip-4, zip-9,
zipt-1, zipt-11, zipt-2.4, zipt-7.2, zipt-9, ZK1010.10, ZK1067.3, ZK1067.t1, ZK1098.2, ZK1098.3, ZK1127.5, ZK1236.5, ZK1248.15, ZK1248.19, ZK1290.22, ZK1290.5, ZK1307.8, ZK1320.9, ZK1321.4, ZK154.4, ZK154.5, ZK154.t3, ZK154.t4, ZK154.t5, ZK20.8,
ZK20.9, ZK265.10, ZK265.11, ZK287.7, ZK370.10, ZK370.11, ZK40.4, ZK40.5, ZK418.5, ZK484.10, ZK484.11, ZK484.6, ZK484.9, ZK507.t1, ZK512.2, ZK512.4, ZK512.8, ZK524.4, ZK546.18, ZK546.2, ZK563.8, ZK563.t1, ZK593.13, ZK593.14, ZK6.8,
ZK617.10, ZK617.14, ZK617.t1, ZK622.1, ZK622.4, ZK622.6, ZK622.8, ZK622.t1, ZK632.10, ZK632.11, ZK632.16, ZK632.2, ZK632.9, ZK637.12, ZK637.14, ZK637.6, ZK643.2, ZK643.5, ZK643.9, ZK652.15, ZK675.7, ZK678.11, ZK678.t1, ZK686.2, ZK688.5,
ZK688.7, ZK697.16, ZK783.8, ZK783.t1, ZK792.10, ZK795.2, ZK795.3, ZK809.11, ZK809.12, ZK809.14, ZK809.5, ZK816.3, ZK816.8, ZK816.9, ZK822.t1, ZK829.13, ZK829.7, ZK858.6, ZK892.6, ZK899.10, ZK899.9, ZK899.t1, ZK909.3, ZK945.12, ZK945.13,
ZK970.10, ZK970.11, ZK973.1, ZK973.11, ZK973.8, ZK994.11, ZK994.7, ZK994.9, ZK994.t1, ZK994.t2, znf-207, znf-598, znf-706, znfx-1, zoo-1, ztf-17, ztf-18, ztf-23, ztf-3, ztf-7, ztf-9, zwl-1, zyg-1, zyg-11, zyg-12,
zyg-8, zyg-9
